Organism: Homo sapiens
Source: miEAA, miRTarBase mature

microRNAs (1):
hsa-miR-335-5p

microRNA set: SOSTDC1
